Gene set: stomach smooth muscle
Species: Homo sapiens
Database: Harmonizome dataset TISSUES Text-mining Tissue Protein Expression Evidence Scores
Set type: tissue
Association: protein-tissue associations from automated text-mining of biomedical literature
Measurement: association by text-mining

Genes (118):
- VIP (vasoactive intestinal peptide)
- CCK (cholecystokinin)
- TAC1 (tachykinin precursor 1)
- GRP (gastrin releasing peptide)
- LMOD1 (leiomodin 1)
- NPPC (natriuretic peptide C)
- SLC7A5P2 (solute carrier family 7 member 5 pseudogene 2)
- CALM3 (calmodulin 3)
- CALM2 (calmodulin 2)
- CALM1 (calmodulin 1)
- ATP2A2 (ATPase sarcoplasmic/endoplasmic reticulum Ca2+ transporting 2)
- GAST (gastrin)
- GAL (galanin and GMAP prepropeptide)
- F2R (coagulation factor II thrombin receptor)
- DNAH8 (dynein axonemal heavy chain 8)
- GUCY2C (guanylate cyclase 2C)
- NPR1 (natriuretic peptide receptor 1)
- TPCN2 (two pore segment channel 2)
- SSNA1 (SS nuclear autoantigen 1)
- F2RL3 (F2R like thrombin or trypsin receptor 3)
- CALCA (calcitonin related polypeptide alpha)
- MLNR (motilin receptor)
- NTS (neurotensin)
- CCKAR (cholecystokinin A receptor)
- SST (somatostatin)
- PPP1R12A (protein phosphatase 1 regulatory subunit 12A)
- CALD1 (caldesmon 1)
- SSTR3 (somatostatin receptor 3)
- MYLK (myosin light chain kinase)
- H1-10 (H1.10 linker histone)
- DAPK3 (death associated protein kinase 3)
- GHRL (ghrelin and obestatin prepropeptide)
- MLN (motilin)
- NPTXR (neuronal pentraxin receptor)
- SEMA5A (semaphorin 5A)
- NPR3 (natriuretic peptide receptor 3)
- GRK2 (G protein-coupled receptor kinase 2)
- TPCN1 (two pore segment channel 1)
- NPS (neuropeptide S)
- CKLF (chemokine like factor)
- CCKBR (cholecystokinin B receptor)
- MME (membrane metalloendopeptidase)
- EDN3 (endothelin 3)
- PTGER3 (prostaglandin E receptor 3)
- MMEL1 (membrane metalloendopeptidase like 1)
- PLN (phospholamban)
- PDE5A (phosphodiesterase 5A)
- KNG1 (kininogen 1)
- TRPC7 (transient receptor potential cation channel subfamily C member 7)
- TPM1 (tropomyosin 1)
- PPP1R14A (protein phosphatase 1 regulatory inhibitor subunit 14A)
- RYR1 (ryanodine receptor 1)
- LAP3 (leucine aminopeptidase 3)
- TNFSF14 (TNF superfamily member 14)
- TAC3 (tachykinin precursor 3)
- KIT (KIT proto-oncogene, receptor tyrosine kinase)
- SLC8A2 (solute carrier family 8 member A2)
- ITPR3 (inositol 1,4,5-trisphosphate receptor type 3)
- FHL1 (four and a half LIM domains 1)
- HK1 (hexokinase 1)
- SLC8A1 (solute carrier family 8 member A1)
- NOS1 (nitric oxide synthase 1)
- NCS1 (neuronal calcium sensor 1)
- RASD1 (ras related dexamethasone induced 1)
- MTO1 (mitochondrial tRNA translation optimization 1)
- GPBAR1 (G protein-coupled bile acid receptor 1)
- GHSR (growth hormone secretagogue receptor)
- ADCY2 (adenylate cyclase 2)
- KCNQ4 (potassium voltage-gated channel subfamily Q member 4)
- PDE3B (phosphodiesterase 3B)
- GSN (gelsolin)
- IGF1R (insulin like growth factor 1 receptor)
- P4HTM (prolyl 4-hydroxylase, transmembrane)
- CKMT1A (creatine kinase, mitochondrial 1A)
- ATP2B1 (ATPase plasma membrane Ca2+ transporting 1)
- PDE3A (phosphodiesterase 3A)
- SMTN (smoothelin)
- CKMT2 (creatine kinase, mitochondrial 2)
- SSTR4 (somatostatin receptor 4)
- GLS (glutaminase)
- KEL (Kell metallo-endopeptidase (Kell blood group))
- LRBA (LPS responsive beige-like anchor protein)
- CDX1 (caudal type homeobox 1)
- MYLK3 (myosin light chain kinase 3)
- NOS3 (nitric oxide synthase 3)
- RYR3 (ryanodine receptor 3)
- ACHE (acetylcholinesterase (Yt blood group))
- INS (insulin)
- CKMT1B (creatine kinase, mitochondrial 1B)
- CYSLTR2 (cysteinyl leukotriene receptor 2)
- EDN1 (endothelin 1)
- SACS (sacsin molecular chaperone)
- IFITM1 (interferon induced transmembrane protein 1)
- ROCK2 (Rho associated coiled-coil containing protein kinase 2)
- TACR1 (tachykinin receptor 1)
- CBS (cystathionine beta-synthase)
- NMB (neuromedin B)
- GLS2 (glutaminase 2)
- GCG (glucagon)
- KCNN3 (potassium calcium-activated channel subfamily N member 3)
- TACR2 (tachykinin receptor 2)
- TRPC5 (transient receptor potential cation channel subfamily C member 5)
- TRPC4 (transient receptor potential cation channel subfamily C member 4)
- RBMS1 (RNA binding motif single stranded interacting protein 1)
- MARK3 (microtubule affinity regulating kinase 3)
- ITPR1 (inositol 1,4,5-trisphosphate receptor type 1)
- CHRM2 (cholinergic receptor muscarinic 2)
- KCNJ8 (potassium inwardly rectifying channel subfamily J member 8)
- ANO1 (anoctamin 1)
- NPPA (natriuretic peptide A)
- MBTPS1 (membrane bound transcription factor peptidase, site 1)
- CSK (C-terminal Src kinase)
- A1BG (alpha-1-B glycoprotein)
- RGS4 (regulator of G protein signaling 4)
- PYY (peptide YY)
- CKB (creatine kinase B)
- SSTR5 (somatostatin receptor 5)
- ADCYAP1 (adenylate cyclase activating polypeptide 1)
